# GUCUCCC

Organism: Gallus gallus
Source: miEAA, miRBase Seed family mature

microRNAs (1):
- gga-miR-6581-3p
